# PMC4924651-oncotarget-07-13416-s005.xlsx-Orthologs up-Unnamed 0

Organism: Homo sapiens
Source: Enrichr library Rummagene signatures
Set type: gene sets mined from supplementary tables of open-access papers
Resource: https://rummagene.com/

Labelled up (175):
OAS1, KIF5C, SYP, IL21, OAS2, CXCR5, SEMA4A, ATP2B4, RORA, MAP3K8, SERPINB1, SYN1, GADD45G, PPP1R3B, PTGFRN, IFIT2, GZMB, GRB7, IFIT3, HELZ2, FOXP3, IL1R1, IRF7, DTX3L, RSAD2,
TLE2, GZMH, MAF, KLHL6, FOSL1, SMIM3, APOL2, TBKBP1, GCNT1, KLRD1, PPP1R16B, JUN, RGS1, RIGI, JUNB, PLTP, SLC41A2, F2RL1, SERPINB6, XAF1, DUSP4, SLC43A2, IKZF4, PREX1, UCHL1,
KIFC3, GRHL1, PLAUR, CYP1A1, FNDC9, ATOSB, SLC2A6, CTSL, ZBTB18, LAG3, CCR6, ELL2, DDX60, ADAM19, TENT5C, GLRX, IRF9, TRIM21, IRF8, CTLA4, ANXA3, SLFN13, PARP9, GPRIN3, GIMAP7,
SEMA7A, TNFRSF12A, CTSV, ID1, OASL, RAPGEF6, NFIL3, AQP3, CDKN1A, GNGT2, SPSB1, APOL1, ENDOD1, SOCS3, JAG2, SDC4, LMNA, STAT1, UBE2L6, CISH, COL15A1, ETV6, CRYBG1, STAT2, BCL3,
CAPG, SLFN11, TAP1, NIPAL1, PRDM1, IFNG, FURIN, OSM, ICAM1, RBPJ, NOTCH1, RHOB, FES, IGFBP4, IL2RB, LGALS3, STX11, MAFF, RUNX1, FLI1, LPP, EPSTI1, GAD1, PLSCR1, IL17F,
EMP1, TBX21, PRR5L, SOCS1, CD101, ITGA3, CA2, MUC1, LGALS1, SBNO2, IL23R, CMPK2, DENND3, OLFM2, IL12RB2, PMEPA1, IL17A, MX1, CXCR3, GIMAP5, CDK6, IRF4, SIPA1L2, SAMD9L, IL9,
SKIL, IRF1, OAS3, BATF3, LIF, BASP1, ARID5A, FOSL2, MX2, GIMAP4, ARHGAP25, FRMD4B, CCL20, SPHK1, GBP5, MAGI3, IL1RN, KLF11, NCS1, FAS, ARID5B, BATF, ELOVL6, RORC, LMNB1

Study: PMC4924651
